Set: folds
Species: Homo sapiens
Database: Harmonizome dataset GeneRIF Biological Term Annotations
Set type: biological term
Association: gene-biological term associations from literature-supported statements describing functions of genes
Measurement: association by literature curation

Genes (65):
- SF3B6 (splicing factor 3b subunit 6)
- LAMA2 (laminin subunit alpha 2)
- PTGS2 (prostaglandin-endoperoxide synthase 2)
- NPM1 (nucleophosmin 1)
- MAPT (microtubule associated protein tau)
- IGFBP1 (insulin like growth factor binding protein 1)
- TP53 (tumor protein p53)
- ATXN7 (ataxin 7)
- SF3B4 (splicing factor 3b subunit 4)
- PPP3CA (protein phosphatase 3 catalytic subunit alpha)
- CDH1 (cadherin 1)
- SF3B1 (splicing factor 3b subunit 1)
- TP73 (tumor protein p73)
- NDC80 (NDC80 kinetochore complex component)
- CALM1 (calmodulin 1)
- MTHFR (methylenetetrahydrofolate reductase)
- CGAS (cyclic GMP-AMP synthase)
- L1CAM (L1 cell adhesion molecule)
- USO1 (USO1 vesicle transport factor)
- CFTR (CF transmembrane conductance regulator)
- ERCC1 (ERCC excision repair 1, endonuclease non-catalytic subunit)
- EP300 (EP300 lysine acetyltransferase)
- ATXN3 (ataxin 3)
- CDK9 (cyclin dependent kinase 9)
- TLR2 (toll like receptor 2)
- PBX1 (PBX homeobox 1)
- CSF1 (colony stimulating factor 1)
- CD14 (CD14 molecule)
- NPR2 (natriuretic peptide receptor 2)
- GUCA2A (guanylate cyclase activator 2A)
- BCHE (butyrylcholinesterase)
- PLCE1 (phospholipase C epsilon 1)
- NF2 (NF2, moesin-ezrin-radixin like (MERLIN) tumor suppressor)
- MX1 (MX dynamin like GTPase 1)
- NOTCH1 (notch receptor 1)
- TPO (thyroid peroxidase)
- ATG16L1 (autophagy related 16 like 1)
- ORM2 (orosomucoid 2)
- ATXN7L3 (ataxin 7 like 3)
- MMP9 (matrix metallopeptidase 9)
- SOS1 (SOS Ras/Rac guanine nucleotide exchange factor 1)
- TGFB1 (transforming growth factor beta 1)
- IL1B (interleukin 1 beta)
- MMP2 (matrix metallopeptidase 2)
- SEM1 (SEM1 26S proteasome subunit)
- EPHB4 (EPH receptor B4)
- ABCC8 (ATP binding cassette subfamily C member 8)
- LMNB1 (lamin B1)
- DLG4 (discs large MAGUK scaffold protein 4)
- ERCC4 (ERCC excision repair 4, endonuclease catalytic subunit)
- MIR125A (microRNA 125a)
- RBBP7 (RB binding protein 7, chromatin remodeling factor)
- TLR4 (toll like receptor 4)
- MSH2 (mutS homolog 2)
- MIR1909 (microRNA 1909)
- DUP22Q11.2 (Chromosome 22q11.2 microduplication syndrome)
- DCAF1 (DDB1 and CUL4 associated factor 1)
- GDF5 (growth differentiation factor 5)
- MIR1915 (microRNA 1915)
- ORM1 (orosomucoid 1)
- TWIST1 (twist family bHLH transcription factor 1)
- MYD88 (MYD88 innate immune signal transduction adaptor)
- LOXL1 (lysyl oxidase like 1)
- LONP2 (lon peptidase 2, peroxisomal)
- ACO1 (aconitase 1)
